microRNA set: positive regulation of lysosomal membrane permeability (GO:0097214)
Species: Homo sapiens
Database: miEAA, GO Annotations indirect mature

microRNAs (8):
hsa-miR-129-5p, hsa-miR-3127-5p, hsa-miR-3918, hsa-miR-4680-3p, hsa-miR-4446-3p, hsa-miR-6885-3p, hsa-miR-4656, hsa-miR-335-5p
